response to ATP
Mus musculus, Gene Ontology annotations

Any process that results in a change in state or activity of a cell or an organism (in terms of movement, secretion, enzyme production, gene expression, etc.) as a result of an ATP (adenosine 5'-triphosphate) stimulus.

Identifier: GO:0033198
Synonyms: response to adenosine 5'-triphosphate; response to adenosine triphosphate
Parent terms: is a response to purine-containing compound; is a response to organophosphorus; is a response to oxygen-containing compound
Child terms with annotated genes: cellular response to ATP (15)
Aspect: biological process
Evidence codes: IDA direct assay; IEA electronic annotation; IGI genetic interaction; IMP mutant phenotype; ISO sequence orthology

Genes annotated directly (19):
- Trpc3 (transient receptor potential cation channel, subfamily C, member 3): involved in, IEA; ISO
- Sell (selectin, lymphocyte): acts upstream of or within, IDA (occurs in T cell; occurs in spleen) PMID:15914561
- Il1b (interleukin 1 beta): acts upstream of or within, IDA (occurs in astrocyte) PMID:15905573; IDA PMID:16301672; IDA (occurs in peritoneal macrophage) PMID:18490713; IMP (occurs in peritoneal macrophage) PMID:18490713
- P2rx3 (purinergic receptor P2X, ligand-gated ion channel, 3): acts upstream of or within, IMP (occurs in neuron; occurs in dorsal root ganglion) PMID:11069181; IMP (occurs in neuron; occurs in vagal nerve trunk) PMID:11069182; IMP PMID:11466438; IMP (occurs in neuron; occurs in alimentary system) PMID:12813150; 6 more | involved in, IEA
- Panx1 (pannexin 1): acts upstream of or within, IMP (occurs in peritoneal macrophage) PMID:18490713
- P2rx4 (purinergic receptor P2X, ligand-gated ion channel 4): involved in, IEA; ISO
- Casp1 (caspase 1): acts upstream of or within, IMP (occurs in peritoneal macrophage) PMID:18490713
- Fbn1 (fibrillin 1): involved in, IMP (occurs in endothelial cell) PMID:12485443
- P2rx5 (purinergic receptor P2X, ligand-gated ion channel, 5): involved in, IEA; ISO
- Kcnj11 (potassium inwardly rectifying channel, subfamily J, member 11): involved in, ISO; IEA
- Nt5e (5' nucleotidase, ecto): involved in, IEA; ISO PMID:25644539
- P2rx6 (purinergic receptor P2X, ligand-gated ion channel, 6): involved in, IEA
- P2rx2 (purinergic receptor P2X, ligand-gated ion channel, 2): acts upstream of or within, IMP (occurs in neuron; occurs in alimentary system) PMID:15572362; IMP (occurs in neuron; occurs in small intestine) PMID:15572362; IGI with P2rx3 (occurs in neuron; occurs in dorsal root ganglion) PMID:15961431; IGI with P2rx3 (occurs in neuron; occurs in vagus ganglion) PMID:15961431; 6 more | involved in, IEA
- Enpp1 (ectonucleotide pyrophosphatase/phosphodiesterase 1): involved in, ISO PMID:25644539
- Hspd1 (heat shock protein 1 (chaperonin)): involved in, IEA
- Kcnj8 (potassium inwardly-rectifying channel, subfamily J, member 8): acts upstream of or within, IMP PMID:21984445; IMP PMID:26142302
- P2rx1 (purinergic receptor P2X, ligand-gated ion channel, 1): acts upstream of or within, IMP (occurs in renal artery) PMID:14679185; IMP PMID:14722245 | involved in, IEA
- P2rx7 (purinergic receptor P2X, ligand-gated ion channel, 7): acts upstream of or within, IMP (occurs in peritoneal macrophage) PMID:11016935; IMP (occurs in macrophage) PMID:11544318; IMP (occurs in lymphocyte) PMID:12055263; IMP (occurs in monocyte) PMID:12055263; 15 more | involved in, IEA; ISO
- Abcc9 (ATP-binding cassette, sub-family C member 9): acts upstream of or within, IMP PMID:30089727 | involved in, ISO; IEA

Genes annotated directly: involved in, ISO (6):
Asph, Plcg2, Ampd1, Slc8a1, Dntt, Pklr

Further genes annotated to more specific terms (12):
- Ccl2 (C-C motif chemokine ligand 2)
- Cib2 (calcium and integrin binding family member 2)
- Hsp90b1 (heat shock protein 90, beta (Grp94), member 1)
- P2ry12 (purinergic receptor P2Y, G-protein coupled 12)
- Pdxp (pyridoxal (pyridoxine, vitamin B6) phosphatase)
- Ryr1 (ryanodine receptor 1, skeletal muscle)
- Ryr3 (ryanodine receptor 3)
- Sod1 (superoxide dismutase 1, soluble)
- Ssh1 (slingshot protein phosphatase 1)
- Top2b (topoisomerase (DNA) II beta)
- Trpm4 (transient receptor potential cation channel, subfamily M, member 4)
- Trpv1 (transient receptor potential cation channel, subfamily V, member 1)
